Organism: Homo sapiens
Source: GTRD 20.06 (part 11 of 11)
Method: at least one ChIP-seq meta-cluster of the factor in the promoter, -1000 to +100 bp from the transcription start site

Bound genes, continued:
STYX STYXL1 STYXL2 SUB1 SUCLA2 SUCLA2-AS1 SUCLG1 SUCLG2 SUCLG2-DT SUCO SUDS3 SUFU SUGCT SUGP1 SUGP2 SUGT1 SUGT1-DT SUGT1P1 SUGT1P3 SUGT1P4-STRA6LP SUGT1P4-STRA6LP-CCDC180 SULF1 SULF2 SULT1A1 SULT1A2
SULT1B1 SULT1C2 SULT1C4 SULT2B1 SULT4A1 SULT6B1 SUMF2 SUMO1 SUMO2 SUMO3 SUMO4 SUN1 SUN2 SUN5 SUOX SUPT16H SUPT16HP1 SUPT20H SUPT20HL1 SUPT20HL2 SUPT3H SUPT4H1 SUPT5H SUPT6H SUPT7L
SUPV3L1 SURF1 SURF2 SURF4 SURF6 SUSD1 SUSD2 SUSD3 SUSD4 SUSD5 SUSD6 SUV39H1 SUV39H2 SUZ12 SV2A SV2B SV2C SVBP SVEP1 SVIL SVIL-AS1 SVIP SVOP SVOPL SWAP70
SWI5 SWSAP1 SWT1 SYAP1 SYBU SYCE1 SYCE1L SYCE2 SYCE3 SYCN SYCP1 SYCP2 SYCP2L SYCP3 SYDE1 SYDE2 SYF2 SYK SYMPK SYN1 SYN2 SYN3 SYNC SYNCRIP SYNCRIPP1
SYNDIG1 SYNDIG1L SYNE1 SYNE1-AS1 SYNE2 SYNE3 SYNE3-AS1 SYNE4 SYNGAP1 SYNGR1 SYNGR2 SYNGR3 SYNGR4 SYNJ1 SYNJ2 SYNJ2BP SYNJ2BP-COX16 SYNM SYNPO SYNPO2 SYNPO2L SYNPO2L-AS1 SYNPR SYNRG SYP
SYPL1 SYPL1P2 SYPL2 SYS1 SYS1-DBNDD2 SYT1 SYT10 SYT11 SYT12 SYT13 SYT14 SYT15 SYT16 SYT17 SYT2 SYT3 SYT4 SYT5 SYT6 SYT7 SYT8 SYT9 SYT9-AS1 SYTL1 SYTL2
SYTL3 SYTL4 SYVN1 SZRD1 SZT2 TAB1 TAB2 TAB2-AS1 TAB3 TAC1 TAC3 TAC4 TACC1 TACC2 TACC3 TACO1 TACR1 TACR2 TACR3 TADA1 TADA2A TADA2B TADA3 TAF1 TAF10
TAF11 TAF12 TAF13 TAF15 TAF1A TAF1A-AS1 TAF1B TAF1C TAF1D TAF2 TAF3 TAF4 TAF4B TAF5 TAF5L TAF5LP1 TAF6 TAF6L TAF7 TAF7L TAF8 TAF9 TAF9B TAFA1 TAFA2
TAFA4 TAFA5 TAFAZZIN TAGAP TAGAP-AS1 TAGLN TAGLN2 TAGLN3 TAL1 TAL2 TALDO1 TAMALIN TAMM41 TANAR TANC1 TANC2 TANGO2 TANGO6 TANK TAOK1 TAOK2 TAOK3 TAP1 TAP2 TAPBP
TAPBPL TAPT1 TAPT1-AS1 TARBP1 TARBP2 TARDBP TARID TARM1 TARS1 TARS2 TARS3 TAS1R1 TAS1R3 TAS2R18P TAS2R39 TAS2R41 TAS2R62P TASL TASOR TASOR2 TASP1 TAT-AS1 TATDN1 TATDN1P1 TATDN2
TATDN2P1 TATDN3 TAX1BP1 TAX1BP1-AS1 TAX1BP3 TBATA TBC1D1 TBC1D10A TBC1D10B TBC1D10C TBC1D12 TBC1D13 TBC1D14 TBC1D15 TBC1D16 TBC1D17 TBC1D19 TBC1D2 TBC1D20 TBC1D22A TBC1D22B TBC1D23 TBC1D24 TBC1D25 TBC1D26
TBC1D29P TBC1D2B TBC1D30 TBC1D31 TBC1D32 TBC1D3H TBC1D3JP TBC1D3P6 TBC1D4 TBC1D5 TBC1D8 TBC1D8-AS1 TBC1D8B TBC1D9 TBC1D9B TBCA TBCB TBCC TBCCD1 TBCD TBCEL TBCK TBILA TBK1 TBKBP1
TBL1X TBL1XR1 TBL2 TBL3 TBP TBPL1 TBPL2 TBR1 TBX1 TBX10 TBX15 TBX18 TBX2 TBX20 TBX21 TBX22 TBX3 TBX4 TBX5 TBX6 TBXA2R TBXAS1 TBXT TC2N TCAF1
TCAF2 TCAIM TCAM1P TCAP TCEA1 TCEA2 TCEA3 TCEAL1 TCEAL2 TCEAL3 TCEAL4 TCEAL8 TCEAL9 TCEANC TCEANC2 TCERG1 TCERG1L TCF12 TCF15 TCF19 TCF20 TCF23 TCF24 TCF25 TCF3
TCF4 TCF4-AS1 TCF7 TCF7L1 TCF7L1-IT1 TCF7L2 TCFL5 TCHP TCIRG1 TCL1A TCL1B TCN1 TCN2 TCOF1 TCP1 TCP10L TCP11 TCP11L1 TCP11L2 TCP1P2 TCP1P3 TCTA TCTN1 TCTN2 TCTN3
TDG TDH TDH-AS1 TDP1 TDP2 TDRD1 TDRD10 TDRD12 TDRD15 TDRD3 TDRD5 TDRD6-AS1 TDRD7 TDRD9 TDRG1 TDRKH TDRKH-AS1 TDRP TEAD1 TEAD2 TEAD3 TEAD4 TEC TECPR1 TECPR2
TECR TEDC1 TEDC2 TEDC2-AS1 TEF TEFM TEKT1 TEKT2 TEKT3 TEKT4 TEKT4P3 TEKT5 TEKTIP1 TELO2 Telomerase-vert TEN1 TEN1-CDK3 TENM2 TENM3 TENM4 TENM4-AS1 TENT2 TENT4A TENT4B TENT5A
TENT5B TENT5C TENT5C-DT TENT5D TEP1 TEPSIN TERB1 TERC TERF1 TERF2 TERT TES TESC TESK1 TESK2 TESMIN TESPA1 TET1 TET2 TET3 TEX10 TEX101 TEX12 TEX13C TEX13D
TEX14 TEX14BP TEX15 TEX19 TEX2 TEX22 TEX26 TEX26-AS1 TEX261 TEX264 TEX29 TEX30 TEX35 TEX36-AS1 TEX38 TEX41 TEX44 TEX51 TEX53 TEX54 TEX55 TEX9 TF TFAM TFAP2A
TFAP2C TFAP2E TFAP2E-AS1 TFAP4 TFB1M TFB2M TFB2MP1 TFCP2 TFCP2L1 TFDP1 TFDP2 TFE3 TFEB TFEC TFF1 TFF2 TFF3 TFG TFIP11 TFIP11-DT TFPI TFPI2 TFPT TFR2 TFRC
TG TGDS TGFA TGFB1 TGFB1I1 TGFB2 TGFB3 TGFBI TGFBR1 TGFBR2 TGFBR3 TGFBR3L TGFBRAP1 TGIF1 TGIF2 TGIF2-RAB5IF TGM1 TGM2 TGM5 TGM6 TGM7 TGOLN2 TGS1 TH TH2LCRR
THADA THAP1 THAP11 THAP12 THAP12P3 THAP12P8 THAP2 THAP3 THAP3P1 THAP4 THAP5 THAP6 THAP7 THAP7-AS1 THAP8 THAP9 THAP9-AS1 THBD THBS1 THBS2 THBS3 THBS3-AS1 THBS4 THBS4-AS1 THEM4
THEM5 THEM6 THEMIS THEMIS2 THG1L THNSL1 THNSL2 THOC1 THOC2 THOC3 THOC5 THOC6 THOC7 THOP1 THPO THRA THRAP3 THRAP3P1 THRB THRIL THRSP THSD1 THSD4 THSD7A THSD7B
THTPA THUMPD1 THUMPD2 THUMPD3 THUMPD3-AS1 THY1 THYN1 TIA1 TIAF1 TIAL1 TIALD TIAM1 TIAM1-AS1 TIAM2 TICAM1 TICAM2 TICRR TIE1 TIFA TIFAB TIFAB-AS1 TIGAR TIGD1 TIGD2 TIGD3
TIGD4 TIGD5 TIGD6 TIGD7 TIGIT TIMCC TIMD4 TIMELESS TIMM10 TIMM10B TIMM13 TIMM17A TIMM17B TIMM21 TIMM22 TIMM23 TIMM23B TIMM29 TIMM44 TIMM50 TIMM8A TIMM8B TIMM9 TIMMDC1 TIMP1
TIMP2 TIMP3 TINAGL1 TINCR TINF2 TIPARP TIPE1 TIPE3 TIPIN TIPRL TIRAP TIRAP-AS1 TJAP1 TJP1 TJP2 TJP3 TK1 TK2 TKFC TKT TKTL1 TKTL2 TLCD1 TLCD3A TLCD3B
TLCD4 TLCD4-RWDD3 TLCD5 TLDC2 TLE1 TLE1-DT TLE2 TLE3 TLE4 TLE5 TLE6 TLE7 TLK1 TLK2 TLK2P1 TLL1 TLL2 TLN1 TLN2 TLN2-AS2 TLNRD1 TLR1 TLR10 TLR3 TLR4
TLR5 TLR6 TLR7 TLR9 TLX1 TLX1NB TLX2 TLX3 TM2D1 TM2D2 TM2D3 TM4SF1 TM4SF18-AS1 TM4SF19 TM4SF19-AS1 TM4SF4 TM4SF5 TM6SF1 TM6SF2 TM7SF2 TM7SF3 TM9SF1 TM9SF2 TM9SF3 TM9SF4
TMA16 TMA7 TMA7B TMBIM1 TMBIM4 TMBIM6 TMC1 TMC2 TMC4 TMC5 TMC5-AS1 TMC6 TMC7 TMC8 TMCC1 TMCC1-DT TMCC2 TMCC3 TMCO1 TMCO2 TMCO4 TMCO6 TMED1 TMED10 TMED2
TMED3 TMED4 TMED5 TMED7 TMED7-TICAM2 TMED8 TMED9 TMEFF1 TMEFF2 TMEM100 TMEM101 TMEM102 TMEM105 TMEM106A TMEM106B TMEM106C TMEM107 TMEM108 TMEM109 TMEM109-DT TMEM11 TMEM11-DT TMEM114 TMEM116 TMEM117
TMEM119 TMEM120A TMEM120B TMEM121 TMEM121B TMEM123 TMEM123-DT TMEM125 TMEM126A TMEM126B TMEM127 TMEM128 TMEM129 TMEM130 TMEM131 TMEM131L TMEM132A TMEM132B TMEM132C TMEM132D TMEM132D-AS1 TMEM132E TMEM132E-DT TMEM134 TMEM135
TMEM138 TMEM140 TMEM141 TMEM143 TMEM144 TMEM145 TMEM147 TMEM147-AS1 TMEM14A TMEM14B TMEM14B-DT TMEM14C TMEM14EP TMEM150A TMEM150B TMEM150C TMEM151A TMEM151B TMEM154 TMEM156 TMEM158 TMEM160 TMEM161A TMEM161B TMEM161B-DT
TMEM163 TMEM164 TMEM165 TMEM167A TMEM167B TMEM167B-DT TMEM168 TMEM169 TMEM17 TMEM170A TMEM170B TMEM171 TMEM175 TMEM176A TMEM176B TMEM177 TMEM178A TMEM178B TMEM179 TMEM179B TMEM18 TMEM18-DT TMEM181 TMEM182 TMEM183A
TMEM183AP2 TMEM183BP TMEM184A TMEM184B TMEM184B-AS1 TMEM184C TMEM185A TMEM185B TMEM186 TMEM187 TMEM190 TMEM191A TMEM191B TMEM191C TMEM192 TMEM196 TMEM198 TMEM198B TMEM200A TMEM200B TMEM200C TMEM201 TMEM203 TMEM204 TMEM205
TMEM208 TMEM209 TMEM210 TMEM213 TMEM214 TMEM215 TMEM216 TMEM217 TMEM218 TMEM219 TMEM220 TMEM220-AS1 TMEM221 TMEM222 TMEM223 TMEM225B TMEM229A TMEM229B TMEM230 TMEM231 TMEM232 TMEM233 TMEM234 TMEM235 TMEM237
TMEM238 TMEM239 TMEM240 TMEM242 TMEM243 TMEM245 TMEM248 TMEM248P1 TMEM25 TMEM250 TMEM253 TMEM254 TMEM255B TMEM256 TMEM258 TMEM259 TMEM26 TMEM26-AS1 TMEM260 TMEM263 TMEM263-DT TMEM265 TMEM266 TMEM267 TMEM268
TMEM269 TMEM270 TMEM271 TMEM272 TMEM273 TMEM274P TMEM275 TMEM278 TMEM30A-DT TMEM30CP TMEM33 TMEM35B TMEM37 TMEM38A TMEM38B TMEM39A TMEM39B TMEM40 TMEM41A TMEM41B TMEM42 TMEM43 TMEM44 TMEM45A TMEM45B
TMEM47 TMEM50A TMEM50B TMEM51 TMEM51-AS1 TMEM52 TMEM52B TMEM53 TMEM54 TMEM59 TMEM59L TMEM60 TMEM61 TMEM62 TMEM63A TMEM63B TMEM63C TMEM64 TMEM65 TMEM67 TMEM68 TMEM69 TMEM70 TMEM71 TMEM72
TMEM72-AS1 TMEM74 TMEM74B TMEM78 TMEM79 TMEM80 TMEM82 TMEM86A TMEM86B TMEM87A TMEM87B TMEM88 TMEM89 TMEM8B TMEM9 TMEM91 TMEM92 TMEM94 TMEM95 TMEM97 TMEM98 TMEM9B TMF1 TMIE TMIGD3
TMLHE TMOD1 TMOD2 TMOD3 TMOD4 TMPO TMPO-AS1 TMPOP2 TMPPE TMPRSS11A TMPRSS12 TMPRSS13 TMPRSS15 TMPRSS3 TMPRSS4 TMPRSS6 TMPRSS9 TMSB10 TMSB15A TMSB15B TMSB4X TMSB4XP3 TMSB4XP4 TMT1A TMT1B
TMTC1 TMTC2 TMTC3 TMTC4 TMUB1 TMUB2 TMX1 TMX2 TMX2-CTNND1 TMX3 TMX4 TNC TNF TNFAIP1 TNFAIP2 TNFAIP3 TNFAIP6 TNFAIP8 TNFRSF10A TNFRSF10A-DT TNFRSF10B TNFRSF10B-AS1 TNFRSF10C TNFRSF10D TNFRSF11A
TNFRSF11B TNFRSF12A TNFRSF13B TNFRSF13C TNFRSF14 TNFRSF17 TNFRSF18 TNFRSF19 TNFRSF1A TNFRSF1B TNFRSF21 TNFRSF25 TNFRSF4 TNFRSF6B TNFRSF8 TNFRSF9 TNFSF10 TNFSF11 TNFSF12 TNFSF12-TNFSF13 TNFSF13 TNFSF13B TNFSF14 TNFSF15 TNFSF4
TNFSF8 TNFSF9 TNIK TNIP1 TNIP2 TNIP3 TNK1 TNK2 TNKS TNKS2 TNKS2-DT TNNC1 TNNC2 TNNI1 TNNI2 TNNI3 TNNT1 TNNT2 TNNT3 TNP1 TNP2 TNPO1 TNPO2 TNPO3 TNR
TNRC18 TNRC6A TNRC6B TNRC6C TNRC6C-AS1 TNS1 TNS2 TNS2-AS1 TNS3 TNS4 TNXB TOB1 TOB1-AS1 TOB2 TOE1 TOGARAM1 TOGARAM2 TOLLIP TOLLIP-DT TOM1 TOM1L1 TOM1L2 TOMM20 TOMM20L TOMM20P2
TOMM22 TOMM34 TOMM40 TOMM40L TOMM40P4 TOMM5 TOMM6 TOMM7 TOMM70 TONSL TOP1 TOP1MT TOP2A TOP2B TOP3A TOP3B TOP6BL TOPAZ1 TOPBP1 TOPORS TOR1A TOR1AIP1 TOR1AIP2 TOR1B TOR2A
TOR3A TOR4A TOX TOX-DT TOX2 TOX3 TOX4 TP53 TP53AIP1 TP53BP1 TP53BP2 TP53I11 TP53I13 TP53I3 TP53INP1 TP53INP2 TP53RK TP53TG1 TP53TG3GP TP53TG5 TP73 TP73-AS2 TPBG TPBGL TPCN1
TPCN2 TPD52 TPD52L1 TPD52L2 TPD52L3 TPGS1 TPGS2 TPH2 TPI1 TPI1P2 TPK1 TPM1 TPM2 TPM3 TPM3P9 TPM4 TPMT TPO TPP1 TPP2 TPPP TPPP3 TPR TPRA1 TPRG1
TPRG1L TPRKB TPRKBP2 TPRN TPRX1 TPRXL TPSAB1 TPSG1 TPSP1 TPSP2 TPST1 TPST2 TPST2P1 TPT1 TPT1P5 TPTE TPTE2-AS1 TPTE2P7 TPTEP1 TPX2 TRA2A TRA2B TRABD TRABD-AS1 TRABD2B
TRAC TRADD TRAF1 TRAF2 TRAF3 TRAF3IP2 TRAF3IP2-AS1 TRAF3IP3 TRAF4 TRAF5 TRAF6 TRAF7 TRAFD1 TRAIP TRAJ1 TRAJ10 TRAJ11 TRAJ12 TRAJ13 TRAJ14 TRAJ16 TRAJ17 TRAJ18 TRAJ19 TRAJ2
TRAJ20 TRAJ21 TRAJ22 TRAJ23 TRAJ24 TRAJ25 TRAJ26 TRAJ27 TRAJ28 TRAJ3 TRAJ31 TRAJ32 TRAJ33 TRAJ35 TRAJ37 TRAJ4 TRAJ42 TRAJ46 TRAJ47 TRAJ48 TRAJ49 TRAJ51 TRAJ52 TRAJ53 TRAJ54
TRAJ55 TRAJ56 TRAJ57 TRAJ58 TRAJ59 TRAJ6 TRAJ60 TRAJ7 TRAJ9 TRAK1 TRAK2 TRAM1 TRAM1L1 TRAM2 TRAM2-AS1 TRANK1 TRAP1 TRAPPC1 TRAPPC10 TRAPPC11 TRAPPC12 TRAPPC13 TRAPPC14 TRAPPC2 TRAPPC2B
TRAPPC2L TRAPPC3 TRAPPC4 TRAPPC5 TRAPPC6A TRAPPC6B TRAPPC8 TRAPPC9 TRAT1 TRAV10 TRAV13-2 TRAV14DV4 TRAV18 TRAV3 TRAV36DV7 TRAV8-4 TRBC2 TRBD1 TRBJ1-1 TRBJ1-2 TRBJ1-3 TRBJ1-4 TRBJ1-5 TRBJ1-6 TRBJ2-1
TRBJ2-2 TRBJ2-2P TRBJ2-3 TRBJ2-4 TRBJ2-5 TRBJ2-6 TRBJ2-7 TRBV10-3 TRBV11-1 TRBV12-2 TRBV12-3 TRBV13 TRBV16 TRBV2 TRBV21-1 TRBV27 TRBV28 TRBV29-1 TRBV29OR9-2 TRBV3-1 TRBV4-2 TRBV5-1 TRBV6-1 TRBV6-3 TRBV6-5
TRBV6-6 TRBV6-7 TRBV6-8 TRBV7-1 TRBV7-3 TRBV9 TRCG1P TRCR1 TRD-AS1 TRDD3 TRDJ1 TRDJ3 TRDMT1 TRDV2 TRDV3 TREH TREM1 TREM2 TREML2 TREML4 TRERF1 TREX1 TREX2 TRG-AS1 TRGC1
TRGC2 TRGJ1 TRGJ2 TRGJP TRGJP1 TRGJP2 TRGV1 TRGV10 TRGV2 TRGV3 TRGV4 TRGV5 TRGV5P TRGV7 TRGV8 TRGV9 TRGVB TRH TRHDE TRIAP1 TRIB1 TRIB2 TRIB3 TRIDDENT TRIL
TRIM10 TRIM11 TRIM13 TRIM14 TRIM15 TRIM16 TRIM16L TRIM17 TRIM2 TRIM21 TRIM22 TRIM23 TRIM24 TRIM25 TRIM26 TRIM26BP TRIM27 TRIM28 TRIM29 TRIM3 TRIM31 TRIM32 TRIM33 TRIM34 TRIM35
TRIM36 TRIM37 TRIM38 TRIM39 TRIM4 TRIM40 TRIM41 TRIM43CP TRIM44 TRIM45 TRIM46 TRIM47 TRIM5 TRIM50 TRIM52 TRIM54 TRIM56 TRIM58 TRIM59 TRIM59-IFT80 TRIM6 TRIM6-TRIM34 TRIM60 TRIM61 TRIM62
TRIM65 TRIM67 TRIM67-AS1 TRIM68 TRIM69 TRIM7 TRIM71 TRIM72 TRIM8 TRIM9 TRIML2 TRIO TRIOBP TRIP10 TRIP11 TRIP12 TRIP13 TRIP4 TRIP6 TRIQK TRIR TRIT1 TRMO TRMT1 TRMT10A
TRMT10B TRMT10BP1 TRMT10C TRMT11 TRMT112 TRMT13 TRMT1L TRMT1P1 TRMT2A TRMT2B TRMT44 TRMT5 TRMT6 TRMT61A TRMT61B TRMT9B TRMU TRNAU1AP TRNP1 TRNT1 TRO TROAP TRPA1 TRPC1 TRPC2
TRPC3 TRPC4 TRPC4AP TRPC5 TRPC6 TRPC6P5 TRPC6P9 TRPC7 TRPC7-AS1 TRPM1 TRPM2 TRPM3 TRPM4 TRPM5 TRPM6 TRPM7 TRPS1 TRPT1 TRPV1 TRPV2 TRPV3 TRPV4 TRPV5 TRPV6 TRRAP
TRUB1 TRUB2 TSACC TSC1 TSC2 TSC22D1 TSC22D1-AS1 TSC22D2 TSC22D3 TSC22D4 TSEN15 TSEN2 TSEN34 TSEN54 TSFM TSG101 TSGA10 TSGA13 TSHR TSHZ1 TSHZ2 TSHZ3 TSKS TSKU TSKU-AS1
TSLIG1 TSLIG2 TSLIG3B TSLIG3C TSLP TSN TSNARE1 TSNAX TSNAX-DISC1 TSNAX-DT TSNAXIP1 TSPAN1 TSPAN10 TSPAN11 TSPAN12 TSPAN13 TSPAN14 TSPAN15 TSPAN16 TSPAN17 TSPAN18 TSPAN18-AS1 TSPAN19 TSPAN2 TSPAN3
TSPAN31 TSPAN32 TSPAN33 TSPAN4 TSPAN5 TSPAN6 TSPAN7 TSPAN9 TSPAN9-IT1 TSPEAR TSPEAR-AS1 TSPO TSPO2 TSPOAP1 TSPOAP1-AS1 TSPY26P TSPYL1 TSPYL2 TSPYL4 TSPYL5 TSR1 TSR2 TSR3 TSSC2 TSSC4
TSSK1B TSSK2 TSSK3 TSSK4 TSSK5P TSSK6 TST TSTD1 TSTD2 TSTD3 TTBK1 TTBK2 TTC1 TTC12 TTC12-DT TTC13 TTC14 TTC14-DT TTC16 TTC17 TTC19 TTC21A TTC21B TTC22 TTC23
TTC23-AS1 TTC23L TTC23L-AS1 TTC24 TTC27 TTC28 TTC28-AS1 TTC29 TTC3 TTC31 TTC32 TTC33 TTC34 TTC36-AS1 TTC38 TTC39A TTC39A-AS1 TTC39B TTC39C TTC39C-AS1 TTC4 TTC41P TTC5 TTC6 TTC7A
TTC7B TTC8 TTC9 TTC9-DT TTC9B TTC9C TTF1 TTF2 TTI1 TTI2 TTK TTL TTLL1 TTLL10 TTLL10-AS1 TTLL11 TTLL11-IT1 TTLL12 TTLL13 TTLL2 TTLL3 TTLL4 TTLL5 TTLL6 TTLL7
TTLL9 TTPA TTPAL TTTY14 TTYH1 TTYH2 TTYH3 TUB TUBA1A TUBA1B TUBA1C TUBA3D TUBA3E TUBA3FP TUBA3GP TUBA4A TUBA4B TUBA8 TUBAL3 TUBAP11 TUBAP14 TUBB TUBB1 TUBB2A TUBB2B
TUBB3 TUBB3P1 TUBB4A TUBB4B TUBB6 TUBB7P TUBB8 TUBB8B TUBB8P1 TUBB8P4 TUBB8P5 TUBB8P6 TUBB8P7 TUBD1 TUBE1 TUBG1 TUBG2 TUBGCP2 TUBGCP3 TUBGCP4 TUBGCP5 TUBGCP6 TUFM TUFMP1 TUFT1
TUG1 TULP1 TULP2 TULP3 TULP4 TUNAR TUSC1 TUSC2 TUSC3 TUT1 TUT4 TUT7 TVP23A TVP23B TVP23C TVP23C-CDRT4 TWF1 TWF2 TWF2-DT TWIST1 TWNK TWSG1 TWSG1-DT TXK TXLNA
TXLNB TXLNG TXLNGY TXN TXN2 TXNDC11 TXNDC12 TXNDC15 TXNDC16 TXNDC17 TXNDC5 TXNDC9 TXNIP TXNL1 TXNL4A TXNL4B TXNRD1 TXNRD1-AS1 TXNRD2 TXNRD3 TYK2 TYMP TYMS TYMSP2 TYRO3
TYROBP TYRP1 TYSND1 TYW1 TYW1B TYW2 TYW3 TYW5 TZMP1 U2AF1 U2AF1L4 U2AF2 U2SURP U2SURP-AS1 U3 U47924.1 U47924.2 U62317.2 U62631.1 U73169.1 U91324.1 UACA UAP1 UAP1L1 UBA1
UBA2 UBA3 UBA5 UBA52 UBA52P9 UBA6 UBA6-DT UBA7 UBAC1 UBAC2 UBAC2-AS1 UBALD1 UBALD2 UBAP1 UBAP1L UBAP2 UBAP2L UBASH3A UBASH3B UBB UBBP4 UBC UBE2A UBE2B UBE2C
UBE2D1 UBE2D2 UBE2D3 UBE2D4 UBE2DNL UBE2E1 UBE2E2 UBE2E2-DT UBE2E3 UBE2F UBE2F-SCLY UBE2G1 UBE2G2 UBE2H UBE2I UBE2I-AS1 UBE2J1 UBE2J2 UBE2K UBE2L3 UBE2L5 UBE2L6 UBE2M UBE2N UBE2O
UBE2Q1 UBE2Q2 UBE2Q2P1 UBE2Q2P13 UBE2Q2P6 UBE2Q2P7 UBE2R2 UBE2R2-AS1 UBE2S UBE2T UBE2U UBE2V1 UBE2V1P4 UBE2V2 UBE2V2P4 UBE2W UBE2Z UBE3A UBE3B UBE3C UBE3D UBE4A UBE4B UBFD1 UBIAD1
UBL3 UBL4A UBL5 UBL7 UBL7-DT UBLCP1 UBN1 UBN2 UBOX5 UBOX5-AS1 UBP1 UBQLN1 UBQLN1-AS1 UBQLN2 UBQLN4 UBR1 UBR2 UBR3 UBR4 UBR5 UBR7 UBTD1 UBTD2 UBTF UBXN1
UBXN10 UBXN10-AS1 UBXN11 UBXN2A UBXN2B UBXN4 UBXN6 UBXN7 UBXN7-AS1 UBXN8 UCHL1 UCHL1-DT UCHL3 UCHL5 UCK1 UCK2 UCKL1 UCKL1-AS1 UCMA UCN UCN2 UCP1 UCP2 UCP3 UEVLD
UFC1 UFD1 UFD1-AS1 UFL1 UFM1 UFSP1 UFSP2 UGCG UGDH UGDH-AS1 UGGT1 UGGT2 UGP2 UGT1A11P UGT1A12P UGT1A3 UGT1A4 UGT1A5 UGT3A1 UGT3A2 UGT8 UHMK1 UHRF1 UHRF2 UICLM
UIMC1 ULBP1 ULBP2 ULBP3 ULK1 ULK2 ULK3 ULK4 UMAD1 UMLILO UMOD UMODL1 UMODL1-AS1 UMPS UNC119 UNC119B UNC13A UNC13B UNC13D UNC45A UNC45B UNC50 UNC5A UNC5B UNC5B-AS1
UNC5C UNC5CL UNC5D UNC79 UNC80 UNC93A UNC93B1 UNC93B5 UNC93B6 UNC93B8 UNCX UNG UNK UNKL UNKL-AS1 UPB1 UPF1 UPF2 UPF3A UPF3B UPK1A UPK1B UPK2 UPK3A UPK3B
UPP1 UPP2 UPRT UQCC1 UQCC2 UQCC3 UQCC4 UQCC5 UQCC6 UQCR10 UQCR11 UQCRB UQCRB-AS1 UQCRC1 UQCRC2 UQCRFS1 UQCRFS1-DT UQCRH UQCRQ URAHP URB1 URB2 URGCP URGCP-MRPS24 URI1
URM1 UROC1 UROD UROS USB1 USE1 USF1 USF1P1 USF2 USF3 USH1C USH1G USHBP1 USO1 USP1 USP10 USP11 USP12 USP13 USP14 USP15 USP16 USP18 USP19 USP2
USP2-AS1 USP20 USP21 USP21P2 USP22 USP24 USP25 USP27X USP27X-DT USP28 USP29 USP3 USP3-AS1 USP30 USP31 USP32 USP33 USP34 USP34-DT USP35 USP36 USP37 USP38 USP38-DT USP39
USP4 USP40 USP41P USP42 USP43 USP44 USP45 USP46 USP46-DT USP47 USP48 USP49 USP5 USP51 USP53 USP54 USP6 USP6NL USP6NL-AS1 USP7 USP7-AS1 USP7P1 USP8 USP9X USPL1
UST UTF1 UTP11 UTP14A UTP14C UTP15 UTP18 UTP20 UTP23 UTP25 UTP3 UTP4 UTP6 UTRN UTS2B UTY UVRAG UVSSA UXS1 UXT UXT-AS1 VAC14 VAC14-AS1 VAMP1 VAMP2
VAMP3 VAMP4 VAMP5 VAMP7 VAMP8 VANGL1 VANGL2 VAPA VAPB VARS1 VARS2 VASH1 VASH2 VASN VASP VAT1 VAT1L Vault-3 VAV1 VAV2 VAV3 VAV3-AS1 VAX1 VAX2 VBP1
VCAM1 VCAN VCF1 VCF2 VCL VCP VCPIP1 VCPKMT VDAC1 VDAC1P9 VDAC2 VDAC3 VDR VEGFA VEGFB VEGFC VENTX VENTXP1 VEPH1 VESTAR VEZF1 VEZT VGF VGLL2 VGLL3
VGLL4 VHL VIL1 VILL VIM VIM-AS1 VIM2P VINAC1P VIPAS39 VIPR1 VIPR2 VIRMA VIRMA-DT VKORC1 VKORC1L1 VLDLR VLDLR-AS1 VMA12 VMA21 VMA22 VMAC VMO1 VMP1 VN1R104P VN1R21P
VN1R35P VN2R19P VNN1 VNN2 VNN3P VOPP1 VPREB1 VPREB3 VPS11 VPS13A VPS13A-AS1 VPS13B VPS13B-DT VPS13C VPS13D VPS16 VPS18 VPS25 VPS26A VPS26B VPS26C VPS28 VPS29 VPS33A VPS33B
VPS33B-DT VPS35 VPS35L VPS36 VPS37A VPS37B VPS37C VPS37D VPS39 VPS41 VPS45 VPS4A VPS4B VPS50 VPS51 VPS51P1 VPS51P10 VPS51P11 VPS51P14 VPS51P18 VPS51P19 VPS51P4 VPS51P5 VPS52 VPS53
VPS54 VPS72 VPS8 VPS9D1 VPS9D1-AS1 VRK1 VRK2 VRK3 VRTN VSIG10 VSIG10L VSIG2 VSIR VSNL1 VSTM1 VSTM2A VSTM2B VSTM2B-DT VSTM2L VSTM4 VSTM5 VSX1 VTA1 VTCN1 VTI1A
VTI1B VTI1BP4 VTN VTRNA1-1 VTRNA1-2 VTRNA1-3 VTRNA2-1 VTRNA2-2P VWA1 VWA2 VWA3A VWA3B VWA5A VWA5B1 VWA5B2 VWA7 VWA8 VWA8-AS1 VWC2 VWCE VWDE VWF VXN WAC WAPL
WAPL-DT WARS1 WARS1P1 WARS2 WARS2-AS1 WAS WASF1 WASF2 WASF3 WASH3P WASH5P WASHC2A WASHC2C WASHC2FP WASHC3 WASHC4 WASHC5 WASL WASL-DT WBP1 WBP11 WBP11P1 WBP2 WBP2NL WBP4
WDCP WDFY1 WDFY2 WDFY3 WDFY3-AS2 WDFY4 WDHD1 WDPCP WDR1 WDR11 WDR11-DT WDR12 WDR13 WDR17 WDR18 WDR19 WDR20 WDR24 WDR25 WDR26 WDR27 WDR3 WDR31 WDR33 WDR35
WDR35-DT WDR36 WDR37 WDR38 WDR4 WDR41 WDR43 WDR44 WDR45 WDR45B WDR46 WDR47 WDR48 WDR49 WDR5 WDR53 WDR54 WDR55 WDR59 WDR5B WDR5B-DT WDR6 WDR62 WDR64 WDR7
WDR7-OT1 WDR70 WDR70P1 WDR72 WDR73 WDR74 WDR75 WDR76 WDR77 WDR81 WDR82 WDR83 WDR83OS WDR86 WDR86-AS1 WDR87 WDR87BP WDR88 WDR89 WDR90 WDR91 WDR93 WDR97 WDSUB1 WDTC1
WEE1 WEE2-AS1 WEE2P1 WFDC1 WFDC2 WFDC21P WFDC3 WFIKKN1 WFIKKN2 WFS1 WHAMM WHAMMP4 WHR1 WHRN WHSC1L2P WIF1 WIPF1 WIPF1-AS1 WIPF2 WIPF3 WIPI1 WIPI2 WIZ WLS WNK1
WNK2 WNK3 WNK4 WNT1 WNT10A WNT10B WNT11 WNT16 WNT2 WNT2B WNT3 WNT3A WNT5A WNT5A-AS1 WNT5B WNT6 WNT7A WNT7B WNT8B WNT9A WNT9B WRAP53 WRAP73 WRN WRNIP1
WSB1 WSB2 WSCD1 WSCD2 WT1 WT1-AS WTAP WTAPP1 WTIP WWC1 WWC2 WWC2-AS1 WWC2-AS2 WWC3 WWOX WWOX-AS2 WWP1 WWP1-AS1 WWP2 WWTR1 WWTR1-AS1 XAB2 XAF1 XAGE-4 XAGE5
XBP1 XDH XG XIAP XIAPP1 XIAPP3 XIRP2 XIST XK XKR4 XKR4-AS1 XKR5 XKR6 XKR7 XKR8 XKR9 XKRX XNDC1N XPA XPC XPNPEP1 XPNPEP2 XPNPEP3 XPO1 XPO4
XPO5 XPO6 XPO7 XPOT XPOTP1 XPR1 XRCC1 XRCC2 XRCC3 XRCC4 XRCC5 XRCC6 XRN1 XRN2 XRRA1 XTBD1 XXYLT1 XXYLT1-AS1 XXYLT1-AS2 XYLB XYLT1 XYLT2 YAE1 YAE1-DT YAF2
YAP1 YAP1-DT YAP1P1 YARS1 YARS2 YBEY YBX1 YBX1P4 YBX1P7 YBX2 YBX3 YDJC YEATS2 YEATS4 YES1 YIF1A YIF1B YIPF1 YIPF2 YIPF3 YIPF4 YIPF5 YIPF6 YIPF7 YJEFN3
YJU2 YJU2B YKT6 YLPM1 YME1L1 YOD1 YPEL1 YPEL2 YPEL3 YPEL3-DT YPEL4 YPEL5 YRDC YRDCP2 YRDCP3 YTHDC1 YTHDC2 YTHDF1 YTHDF1P1 YTHDF2 YTHDF3 YWHAB YWHAE YWHAG YWHAH
YWHAH-AS1 YWHAQ YWHAQP5 YWHAZ YY1 YY1AP1 Y_RNA Z69666.1 Z69720.1 Z82214.1 Z82244.2 Z83851.2 Z85994.1 Z92544.2 Z93241.1 Z93930.2 Z93930.3 Z94721.1 Z95114.4 Z96074.1 Z97192.3 Z97200.1 Z97205.2 Z97652.1 Z97653.1
Z97989.1 Z98749.1 Z98752.4 Z98884.1 Z98884.2 Z98885.3 Z98941.1 Z99289.2 Z99572.1 Z99716.1 Z99774.1 Z99943.1 ZACN ZAN ZAP70 ZAR1 ZAR1L ZBBX ZBED1 ZBED11 ZBED3 ZBED3-AS1 ZBED4 ZBED5 ZBED5-AS1
ZBED6 ZBED8 ZBED8L ZBP1 ZBTB1 ZBTB10 ZBTB11 ZBTB11-AS1 ZBTB12 ZBTB14 ZBTB16 ZBTB17 ZBTB18 ZBTB2 ZBTB20 ZBTB20-AS1 ZBTB20-AS4 ZBTB21 ZBTB22 ZBTB24 ZBTB25 ZBTB26 ZBTB3 ZBTB32 ZBTB33
ZBTB34 ZBTB35 ZBTB37 ZBTB38 ZBTB39 ZBTB4 ZBTB40 ZBTB41 ZBTB42 ZBTB43 ZBTB44 ZBTB44-DT ZBTB45 ZBTB46 ZBTB47 ZBTB48 ZBTB49 ZBTB5 ZBTB6 ZBTB7A ZBTB7B ZBTB7C ZBTB8A ZBTB8B ZBTB9
ZC2HC1A ZC2HC1C ZC3H10 ZC3H11A ZC3H12A ZC3H12C ZC3H12D ZC3H13 ZC3H14 ZC3H15 ZC3H18 ZC3H3 ZC3H4 ZC3H6 ZC3H7A ZC3H7B ZC3H8 ZC3HAV1 ZC3HAV1L ZC3HC1 ZC4H2 ZCCHC10 ZCCHC10P1 ZCCHC12 ZCCHC13
ZCCHC14 ZCCHC17 ZCCHC18 ZCCHC2 ZCCHC24 ZCCHC3 ZCCHC4 ZCCHC7 ZCCHC8 ZCCHC9 ZCRB1 ZCWPW1 ZCWPW2 ZDBF2 ZDHHC1 ZDHHC11 ZDHHC11B ZDHHC12 ZDHHC13 ZDHHC14 ZDHHC15 ZDHHC16 ZDHHC17 ZDHHC18 ZDHHC19
ZDHHC1P1 ZDHHC2 ZDHHC20 ZDHHC20P1 ZDHHC21 ZDHHC22 ZDHHC23 ZDHHC24 ZDHHC3 ZDHHC4 ZDHHC5 ZDHHC6 ZDHHC7 ZDHHC8 ZDHHC8BP ZDHHC9 ZEB1 ZEB1-AS1 ZEB2 ZEB2-AS1 ZER1 ZFAND1 ZFAND2A ZFAND2A-DT ZFAND2B
ZFAND3 ZFAND3-DT ZFAND4 ZFAND5 ZFAND6 ZFAS1 ZFAT ZFC3H1 ZFHX2 ZFHX3 ZFHX3-AS1 ZFHX4 ZFHX4-AS1 ZFP1 ZFP14 ZFP2 ZFP28 ZFP28-DT ZFP3 ZFP3-DT ZFP30 ZFP36 ZFP36L1 ZFP36L2 ZFP37
ZFP41 ZFP42 ZFP57 ZFP62 ZFP64 ZFP69 ZFP69B ZFP82 ZFP90 ZFP91 ZFP91P1 ZFPL1 ZFPM1 ZFPM1-AS1 ZFPM2 ZFR ZFR2 ZFTA ZFTRAF1 ZFX ZFX-AS1 ZFY ZFYVE1 ZFYVE16 ZFYVE19
ZFYVE21 ZFYVE26 ZFYVE27 ZFYVE28 ZFYVE9 ZG16B ZGLP1 ZGPAT ZGRF1 ZHX1 ZHX1-C8orf76 ZHX2 ZHX3 ZIC1 ZIC2 ZIC3 ZIC4 ZIC5 ZIK1 ZIM2 ZIM2-AS1 ZKSCAN1 ZKSCAN2 ZKSCAN2-DT ZKSCAN3
ZKSCAN4 ZKSCAN5 ZKSCAN7 ZKSCAN8 ZMAT1 ZMAT2 ZMAT3 ZMAT4 ZMAT5 ZMIZ1 ZMIZ1-AS1 ZMIZ2 ZMPSTE24 ZMYM1 ZMYM2 ZMYM3 ZMYM4 ZMYM5 ZMYM6 ZMYND10 ZMYND11 ZMYND12 ZMYND15 ZMYND19 ZMYND8
ZNF10 ZNF100 ZNF101 ZNF101P2 ZNF106 ZNF107 ZNF112 ZNF114 ZNF12 ZNF121 ZNF124 ZNF132 ZNF133 ZNF134 ZNF135 ZNF136 ZNF138 ZNF14 ZNF140 ZNF141 ZNF142 ZNF143 ZNF143-AS1 ZNF146 ZNF148
ZNF154 ZNF155 ZNF16 ZNF160 ZNF165 ZNF169 ZNF17 ZNF174 ZNF175 ZNF177 ZNF18 ZNF180 ZNF181 ZNF182 ZNF184 ZNF185 ZNF189 ZNF19 ZNF195 ZNF2 ZNF20 ZNF200 ZNF202 ZNF205 ZNF207
ZNF211 ZNF212 ZNF213 ZNF213-AS1 ZNF214 ZNF215 ZNF217 ZNF219 ZNF22 ZNF22-AS1 ZNF221 ZNF222 ZNF223 ZNF224 ZNF225 ZNF225-AS1 ZNF226 ZNF227 ZNF229 ZNF23 ZNF230 ZNF230-DT ZNF232 ZNF232-AS1 ZNF233
ZNF234 ZNF235 ZNF236 ZNF236-DT ZNF239 ZNF24 ZNF248 ZNF25 ZNF25-DT ZNF250 ZNF251 ZNF252P ZNF252P-AS1 ZNF253 ZNF254 ZNF256 ZNF26 ZNF260 ZNF263 ZNF264 ZNF266 ZNF267 ZNF268 ZNF271P ZNF273
ZNF274 ZNF276 ZNF277 ZNF28 ZNF280A ZNF280B ZNF280C ZNF280D ZNF281 ZNF282 ZNF283 ZNF284 ZNF285 ZNF286A ZNF286B ZNF287 ZNF292 ZNF295-AS1 ZNF296 ZNF3 ZNF30 ZNF300 ZNF300P1 ZNF302 ZNF304
ZNF311 ZNF316 ZNF317 ZNF318 ZNF319 ZNF32 ZNF320 ZNF321P ZNF322 ZNF324 ZNF324B ZNF326 ZNF329 ZNF331 ZNF333 ZNF334 ZNF335 ZNF337 ZNF337-AS1 ZNF33A ZNF33B ZNF34 ZNF341 ZNF341-AS1 ZNF343
ZNF345 ZNF346 ZNF347 ZNF35 ZNF350 ZNF350-AS1 ZNF354A ZNF354B ZNF354C ZNF358 ZNF362 ZNF365 ZNF366 ZNF367 ZNF37A ZNF37BP ZNF382 ZNF383 ZNF384 ZNF385A ZNF385B ZNF385C ZNF385D ZNF385D-AS1 ZNF391
ZNF394 ZNF395 ZNF396 ZNF397 ZNF398 ZNF407 ZNF407-AS1 ZNF408 ZNF41 ZNF410 ZNF414 ZNF415 ZNF416 ZNF417 ZNF418 ZNF419 ZNF420 ZNF423 ZNF425 ZNF426 ZNF426-DT ZNF428 ZNF429 ZNF43 ZNF430
ZNF431 ZNF432 ZNF433 ZNF433-AS1 ZNF436 ZNF436-AS1 ZNF438 ZNF439 ZNF44 ZNF440 ZNF441 ZNF442 ZNF443 ZNF444 ZNF445 ZNF446 ZNF449 ZNF45 ZNF451 ZNF454 ZNF460 ZNF460-AS1 ZNF461 ZNF462 ZNF467
ZNF468 ZNF469 ZNF470 ZNF470-DT ZNF471 ZNF473 ZNF473-AS1 ZNF473CR ZNF48 ZNF480 ZNF483 ZNF484 ZNF485 ZNF486 ZNF487 ZNF488 ZNF490 ZNF491 ZNF492 ZNF493 ZNF496 ZNF497 ZNF500 ZNF501 ZNF502
ZNF503 ZNF503-AS1 ZNF503-AS2 ZNF506 ZNF507 ZNF510 ZNF511 ZNF511-PRAP1 ZNF512 ZNF512B ZNF513 ZNF514 ZNF516 ZNF516-AS1 ZNF516-DT ZNF517 ZNF518A ZNF518B ZNF519 ZNF521 ZNF524 ZNF525 ZNF526 ZNF527 ZNF528
ZNF528-AS1 ZNF529 ZNF529-AS1 ZNF530 ZNF532 ZNF534 ZNF536 ZNF540 ZNF541 ZNF542P ZNF543 ZNF544 ZNF546 ZNF547 ZNF548 ZNF549 ZNF550 ZNF551 ZNF552 ZNF554 ZNF555 ZNF556 ZNF557 ZNF558 ZNF559
ZNF559-ZNF177 ZNF560 ZNF561 ZNF561-AS1 ZNF562 ZNF563 ZNF564 ZNF565 ZNF566 ZNF566-AS1 ZNF567 ZNF568 ZNF569 ZNF56P ZNF57 ZNF570 ZNF571 ZNF571-AS1 ZNF572 ZNF573 ZNF574 ZNF575 ZNF576 ZNF577 ZNF578
ZNF579 ZNF580 ZNF581 ZNF582 ZNF582-DT ZNF583 ZNF584 ZNF585A ZNF585B ZNF586 ZNF587 ZNF587B ZNF589 ZNF592 ZNF593 ZNF593OS ZNF594 ZNF594-DT ZNF595 ZNF596 ZNF597 ZNF598 ZNF599 ZNF600 ZNF605
ZNF606 ZNF606-AS1 ZNF607 ZNF608 ZNF609 ZNF610 ZNF611 ZNF613 ZNF614 ZNF615 ZNF616 ZNF618 ZNF619 ZNF620 ZNF621 ZNF622 ZNF623 ZNF625 ZNF626 ZNF627 ZNF628 ZNF629 ZNF630 ZNF638 ZNF639
ZNF641 ZNF644 ZNF646 ZNF649 ZNF649-AS1 ZNF652 ZNF652-AS1 ZNF653 ZNF654 ZNF655 ZNF658 ZNF66 ZNF660 ZNF662 ZNF664 ZNF665 ZNF667 ZNF667-AS1 ZNF668 ZNF669 ZNF670 ZNF670-ZNF695 ZNF671 ZNF672 ZNF674
ZNF674-AS1 ZNF675 ZNF677 ZNF678 ZNF679 ZNF680 ZNF682 ZNF683 ZNF684 ZNF687 ZNF687-AS1 ZNF688 ZNF689 ZNF69 ZNF691 ZNF691-DT ZNF692 ZNF692-DT ZNF695 ZNF696 ZNF697 ZNF699 ZNF7 ZNF70 ZNF700
ZNF701 ZNF702P ZNF703 ZNF704 ZNF705A ZNF706 ZNF708 ZNF709 ZNF71 ZNF710 ZNF710-AS1 ZNF711 ZNF713 ZNF714 ZNF717 ZNF718 ZNF721 ZNF723 ZNF724 ZNF726 ZNF728 ZNF730 ZNF732 ZNF736 ZNF737
ZNF738 ZNF74 ZNF740 ZNF746 ZNF747 ZNF747-DT ZNF749 ZNF750 ZNF75A ZNF75D ZNF76 ZNF761 ZNF763 ZNF764 ZNF765 ZNF766 ZNF767P ZNF768 ZNF77 ZNF770 ZNF771 ZNF772 ZNF773 ZNF774 ZNF775
ZNF775-AS1 ZNF776 ZNF777 ZNF778 ZNF778-DT ZNF780A ZNF780B ZNF781 ZNF782 ZNF783 ZNF784 ZNF785 ZNF786 ZNF787 ZNF789 ZNF79 ZNF790 ZNF790-AS1 ZNF791 ZNF792 ZNF793 ZNF793-AS1 ZNF799 ZNF8 ZNF8-DT
ZNF8-ERVK3-1 ZNF80 ZNF800 ZNF804A ZNF805 ZNF808 ZNF81 ZNF813 ZNF814 ZNF816 ZNF816-ZNF321P ZNF818P ZNF821 ZNF823 ZNF826P ZNF827 ZNF829 ZNF83 ZNF830 ZNF831 ZNF833P ZNF835 ZNF836 ZNF837 ZNF839
ZNF84 ZNF84-DT ZNF841 ZNF843 ZNF844 ZNF845 ZNF85 ZNF850 ZNF850-DT ZNF852 ZNF853 ZNF860 ZNF862 ZNF865 ZNF875 ZNF878 ZNF879 ZNF880 ZNF888 ZNF890P ZNF891 ZNF892 ZNF90 ZNF91 ZNF92
ZNF93 ZNF98 ZNF99 ZNFX1 ZNG1A ZNG1B ZNG1E ZNHIT1 ZNHIT2 ZNHIT3 ZNHIT6 ZNNT1 ZNRD2 ZNRF1 ZNRF2 ZNRF3 ZNRF3-AS1 ZNRF4 ZP1 ZP3 ZP4 ZPBP ZPBP2 ZPLD2P ZPR1
ZRANB2 ZRANB2-DT ZRANB3 ZRSR2 ZSCAN1 ZSCAN10 ZSCAN12 ZSCAN16 ZSCAN16-AS1 ZSCAN18 ZSCAN2 ZSCAN20 ZSCAN21 ZSCAN22 ZSCAN23 ZSCAN25 ZSCAN26 ZSCAN29 ZSCAN30 ZSCAN31 ZSCAN32 ZSCAN5A ZSCAN5A-AS1 ZSCAN9 ZSWIM1
ZSWIM2 ZSWIM3 ZSWIM4 ZSWIM5 ZSWIM6 ZSWIM7 ZSWIM8 ZSWIM8-AS1 ZSWIM9 ZUP1 ZW10 ZWILCH ZWINT ZXDB ZXDC ZYG11B ZYX ZZEF1 ZZZ3

Factor: KMT2A (lysine methyltransferase 2A)
